inosine biosynthetic process
Caenorhabditis elegans, Gene Ontology annotations

The chemical reactions and pathways resulting in the formation of inosine, hypoxanthine riboside, a nucleoside found free but not in combination in nucleic acids except in the anticodons of some tRNAs.

Identifier: GO:0046103
Synonyms: inosine anabolism; inosine biosynthesis; inosine formation; inosine synthesis
Parent terms: is a inosine metabolic process; is a purine ribonucleoside biosynthetic process
Aspect: biological process
Evidence codes: IBA biological aspect of ancestor

Genes annotated directly (2):
- adal-1 (Adenosine deaminase-like protein): involved in, IBA
- adah-1 (adenosine deaminase): involved in, IBA
